Gene set: Abnormal Axonal Transport MP:0004768
Species: Mus musculus
Database: Enrichr library MGI Mammalian Phenotype Level 4 2024
Set type: genes associated with a phenotype
Resource: http://www.informatics.jax.org/

Genes (24):
Aatk Als2 Dock3 Dpysl3 Dst Dync1h1 Efhd2 Gan Gdap1 Kansl1 Kif17 Kif1b Klc1 Lama2 Mapt Mfn2 Nefm Optn Plp1 Mbp Rhot1 Spast Spg7 THUMPD3-AS1
